Organism: Xenopus laevis
Source: Alliance of Genome Resources disease annotations
Evidence codes: IEA electronic annotation

Associated genes (1):
- mars2.L (methionyl-tRNA synthetase 2, mitochondrial L homeolog): implicated via orthology, IEA based on MARS2 (Hsa)

Disease: combined oxidative phosphorylation deficiency 25
A combined oxidative phosphorylation deficiency that has material basis in homozygous or compound heterozygous mutation in the MARS2 gene on chromosome 2q33.1.
Identifier: DOID:0111468
Synonyms: COMBINED OXIDATIVE PHOSPHORYLATION DEFECT TYPE 25; COXPD25
Parent terms: is a autosomal recessive disease; is a combined oxidative phosphorylation deficiency
